# LDAH

Organism: Homo sapiens
Source: miEAA, miRTarBase mature

microRNAs (3):
- hsa-miR-15a-5p
- hsa-miR-16-5p
- hsa-miR-21-5p
